ZNF682 (zinc finger protein 682)
Homo sapiens, ChEA3 tissue library, fibroblast

Content: genes co-expressed with the factor in samples of this tissue

Co-expressed genes (300):
ZNF525, ZNF90, NANOG, FBXO16, ZNF791, ZNF124, ZNF738, MCM8, ZNF850, SMIM31, ATF7IP2, NELFA, SACK1F, RPL34P31, PRDM7, INSL4, RP11-255H23.2, PCSK2, RPL31P12, SCNN1A, RNF212, WNK3, RP11-341N2.5, PPATP1, HLA-DOA,
NUDT17, CTRC, RP11-1016B18.1, CTD-2651B20.5, RP11-90H3.1, FNBP1P1, ELMOD1, ZNF121, GRK3, SYCE1L, ZNF114, KLHL3, ARID4A, ADGRV1, CXADR, ZNF714, ZNF43, RNF125, ENY2, CYP4F8, USP44, GCNT2, PIPOX, SERINC5, VASH2,
RPL10P5, CORO2A, CECR2, AC100821.1, TRIM71, SALL4, SIM2, DCP2, FHDC1, TUNAR, TRIM24, TET1, B3GNT6, RP11-313J2.1, CCT6A2P, B3GAT1, CCNB1IP1, CRIPTO, RP11-497H16.7, ADD2, L1TD1, FHIP1A, FAM169A, E2F5, JARID2,
QSER1, SEMA6A, PIM2, ZNF732, PPM1B, ESRP1, PPARGC1B, LIN28B, ZFP42, LIN28A, AASS, LL0XNC01-116E7.1, SEC14L6, ZNF826P, RBM47, MYO5C, FBXO25, RP11-157L3.11, RAB11FIP4, ATCAY, CCDC141, CTD-2561J22.2, LCK, ANKEF1, TFAP4,
GABRB3, F11R, HELLS, TEX15, IGF2BP1, TERF1, GRID2, SET, RIMS2, KLKB1, AF111168.1, PCNPP3, FAM117A, GALNT17, STRBP, RFFL, SNRPN, FGF19, P2RY14, N4BP2, CCDC88C, JMJD1C, ARHGAP8, PCDH11X, CES4A,
RAB3IP, USP28, ILDR1, BBIP1, VWDE, TUBB2B, PKIB, CRIP3, B3GALT1, SINHCAF, MYCN, BEND4, RPL39L, CDHR4, PANK1, IGHVII-28-2, RESF1, FGFR2, CAMKV, IL17RD, POU2F1, ZCCHC10, PREX2, PRKX, ZSCAN2,
P2RY1, PTBP2, CALB1, IDH1, TUBB4BP2, ZBTB44, ACVR2B, GNG4, PLEKHG4B, ACP6, KIF21B, ZNF486, PIF1, ZDHHC4, ZNF519, KNOP1, SALL2, AC026248.1, XDH, FZD3, ZNF260, LILRB1, IQGAP2, RAB39A, MTAP,
ZNF876P, SCG3, CCDC169, FLVCR1, PRKCQ, SORL1, OCLN, INPP5F, VWA5B1, MAP1LC3C, TC2N, KDF1, PRDM14, GULP1, ZNF730, DMTF1, TLCD3B, ATF7IP, XRCC2, ZNF708, SALL3, CCNJL, CHD7, PPP1R16B, SP4,
ANKRD18CP, PROM1, MED12L, SELENOV, ABRACL, PATJ, SEPHS1, SH3GL3, JADE1, RGMA, GLDC, PAIP2B, NUP155, KDM6A, FNBP1L, MSH2, BNIPL, NLRP2, MAL2, VRTN, MYSM1, BRWD1, TNFRSF1B, CGNL1, CHST6,
SYNE2, ADCY2, ZNF681, RAB19, EPCAM, ZNF93, LLGL2, RP5-862P8.2, BPTF, ZNF92, RFX4, RP11-240B13.2, NUDT10, RNMT, ABHD12B, RYR2, SKIL, NLRP12, ZNF257, PHF21B, UBN2, MYEF2, COBL, CALN1, SGSM1,
SLC2A14, POLR3G, RASL11B, SRSF7, INO80D, CCDC77, SLC7A3, SYT6, AIF1L, MDN1, DNAH11, ATP1A4, TAF9P3, AC007016.3, CTB-167G5.6, GPC2, AP1M2, IGDCC3, ZNF813, NR6A1, PLEKHH1, FFAR4, POLQ, ZNF571, CACNA1B,
ARID3B, ZNF626, FAM124A, CRLF3, SMPDL3B, PHC1, ZNF195, HOOK1, KLF8, CD24, CCND2, ZNF462, TESMIN, DNMT3B, FLT3LG, EIF2S3, KLHL23, PROKR1, CBLC, ARFGEF3, GPR63, TMEM125, SPATA6L, ERC2, ZNF788P
